# aortic valve development (GO:0003176)

Organism: Rattus norvegicus
Source: miEAA, GO Annotations indirect mature

microRNAs (3):
- rno-miR-99a-5p
- rno-miR-494-3p
- rno-miR-29a-3p
